# BASAL CELL

Organism: Homo sapiens
Source: Enrichr library ARCHS4 Tissues
Set type: genes most highly and specifically expressed in a cell line or tissue across uniformly processed public RNA-seq samples
Resource: http://amp.pharm.mssm.edu/archs4

Genes (2315):
A2ML1 A4GALT AADACL2 AADACP1 ABCA12 ABCA4 ABCB11 ABCC1 ABCC3 ABCG1 ABHD17C ABLIM3 ACE2 ACER2 ACKR3 ACP4 ACSL3 ACSM1 ACTBL2 ACTG1P3 ACTRT3 ADAD2 ADAM15 ADAM21 ADAM8
ADAM9 ADAMTS1 ADAMTSL5 ADCK2 ADCY3 ADCY9 ADGRF1 ADGRF4 ADGRG1 ADGRG6 ADGRL2 ADH1A ADH6 ADH7 ADIRF ADM2 ADM5 ADORA2B ADRB1 ADRB2 AFAP1L1 AFAP1L2 AFDN AGAP3 AGKP1
AGR2 AGR3 AGRN AHNAK AHNAK2 AHR AIFM3 AJUBA AK3P5 AK4P1 AK8 AKAP3 AKR1B10 AKR1C1 AKR1C2 AKR1E2 AKR7A2P1 ALCAM ALDH1A3 ALDH1L2 ALDH3A1 ALDH3A2 ALDH3B2 ALDH4A1 ALG10
ALG1L6P ALG1L9P ALKAL1 ALOX12B ALOX15B ALOXE3 ALS2CL ALX3 AMIGO2 AMMECR1 AMOTL1 AMOTL2 AMTN ANGPTL4 ANKDD1B ANKK1 ANKRD18A ANKRD18B ANKRD18EP ANKRD2 ANKRD20A10P ANKRD20A11P ANKRD22 ANKRD29 ANKRD31
ANKRD50 ANKRD61 ANKRD65 ANKS6 ANO1 ANO9 ANXA1 ANXA10 ANXA2 ANXA2P2 ANXA3 ANXA8 ANXA8L1 AOC2 AOX1 AP1M2 AP1S1 AP1S3 APP AQP3 AQP5 ARAP2 ARAP3 ARB2BP AREG
ARFGEF3 ARG2 ARGFXP2 ARHGAP23 ARHGAP23P1 ARHGAP32 ARHGAP39 ARHGAP40 ARHGAP42 ARHGAP8 ARHGEF16 ARHGEF18 ARHGEF19 ARHGEF28 ARHGEF34P ARHGEF35 ARHGEF37 ARHGEF4 ARHGEF5 ARID3C ARL13A ARL14 ARL4D ARL9 ARMC12
ARMCX2 ARRDC1 ARSDP1 ARSI ARSJ ARTN ASAH2 ASAP2 ASCL5 ASNS ASS1 ASS1P12 ATF3 ATG12P2 ATP10D ATP12A ATP13A3 ATP13A4 ATP2C2 ATP5MC1P4 ATP5MF-PTCD1 ATP5PBP5 ATP6V0A4 ATP6V1B1 ATP6V1E2
ATP7B ATP8B1 ATRN AURKC AVEN AVPI1 AZGP1 B3GNT3 B3GNT5 B3GNT9 B4GALNT3 B4GALNT4 B4GALT2 B9D1 BACE2 BAG3 BAIAP2 BAIAP2L1 BARX2 BBOX1 BBS12 BCAM BCAR1 BCAR3 BCL2L10
BCL2L2 BCL2L2-PABPN1 BCL9L BCRP8 BDKRB1 BDKRB2 BEGAIN BEND3P1 BEND3P3 BFSP1 BHLHA15 BICDL2 BIK BIVM-ERCC5 BLNK BLOC1S5-TXNDC5 BMAL2 BMP1 BMP2 BMS1P10 BMS1P11 BMS1P13 BMS1P3 BNC1 BNIP3P4
BOK BPIFB1 BPIFB4 BTBD16 BTBD8 BTC BTG4 BZW1P2 C11orf16 C1orf116 C1orf74 C1QL3 C7orf57 CA12 CA9 CALML3 CALML6 CALR3 CAMK1G CAMP CAMSAP2 CAMSAP3 CAPG CAPN1 CAPN13
CAPN14 CAPN2 CAPN8 CAPNS2 CARD10 CARD18 CASKIN2 CASP1P2 CASZ1 CATSPER3 CATSPER4 CATSPERQ CAV1 CAV2 CAVIN1 CAVIN3 CBARP CBLC CBX4 CCDC150P1 CCDC17 CCDC178 CCDC3 CCDC33 CCDC60
CCDC68 CCDC74A CCDC74B CCDC78 CCK CCL20 CCN1 CCNA1 CCNB3 CCND1 CCNJL CCNO CCT7P1 CD109 CD164L2 CD200R1L CD24 CD274 CD2AP CD9 CDA CDC42BPB CDC42BPG CDC42EP1 CDC42EP4
CDC42EP5 CDC42P2 CDC50B CDCP1 CDH1 CDH13 CDH24 CDH26 CDH3 CDH4 CDHR1 CDIPTOSP CDK3 CDKN1A CDKN2B CDS1 CDSN CDY4P CDYL CEACAM5 CEACAM6 CEACAM7 CEBPB CEBPD CEBPG
CEL CELSR1 CELSR2 CEP120 CEP170B CEP55 CERS3 CFAP144 CFAP43 CFAP45 CFAP53 CFAP58 CFH CGB1 CGB3 CGB7 CGN CHAC1 CHADL CHMP4C CHPF CHST1 CHST15 CHST3 CHST4
CHST9 CIDEA CIMAP1C CIMIP2B CITED4 CKMT1A CKMT1B CLCA2 CLCA3P CLCA4 CLCF1 CLCN1 CLDN1 CLDN12 CLDN14 CLDN16 CLDN20 CLDN23 CLDN34 CLDN4 CLDN7 CLDN8 CLGN CLIC3 CLIC6
CLIP4 CLSTN1 CLTB CLTCL1 CLTRN CLUH CLUHP10 CLXN CMTM4 CMTM8 CNKSR1 CNNM4 CNOT12 CNOT6LP1 CNTF CNTN1 CNTN3 CNTNAP3 CNTNAP3P2 COBL COBLL1 COL12A1 COL16A1 COL17A1 COL21A1
COL22A1 COL4A5 COL4A6 COL7A1 COL8A2 COPZ2 CORO2A COX4I1P2 COX6CP1 COX7A2P1 COXFA4L2 CPA4 CPA6 CPD CPLANE2 CPSF4L CRABP2 CRACDL CRB3 CRYBB3 CRYBG2 CRYBG3 CRYZP1 CSF3 CSNK2A3
CSPG4 CSPG4P10 CSPG4P11 CST6 CSTA CT62 CTAGE15 CTAGE3P CTAGE4 CTAGE8 CTDSPL CTNNAL1 CTSH CTSV CUEDC1 CUL9 CUX2 CWH43 CXCL1 CXCL17 CXCL2 CXCL3 CXCL6 CXCL8 CYB561
CYCSP24 CYP1A1 CYP1B1 CYP24A1 CYP26B1 CYP27B1 CYP2AB1P CYP2C18 CYP2D7 CYP2D8P CYP2J2 CYP2S1 CYP39A1 CYP4F11 CYP4F12 CYP4F25P CYP4F29P CYP4F35P CYP4X1 CYP4Z1 CYP7B1 CYSRT1 DAB2IP DACT2 DAPP1
DBIL5P DCBLD2 DCDC2B DCST1 DCST2 DDI2 DDIT4 DDR1 DEFB1 DENND2C DEPDC7 DESI2 DGKH DGKZP1 DHCR24 DHDH DHRS3 DHRS9 DKK1 DKK3 DKK4 DLG3 DLG5 DLK2 DLL1
DLX3 DMKN DMRT2 DMRT3 DMRTA1 DMRTA2 DNAAF3 DNAH10 DNAH5 DNAI3 DNAJC19P5 DNAL4 DOCK1 DOCK6 DOCK9 DOK7 DPPA2P4 DPY19L2P4 DPY19L2P5 DQX1 DRC1 DRC11 DSC2 DSCAM DSE
DSG1 DSG2 DSG3 DSG4 DSP DST DTNB DTX2P1 DUOX1 DUOX2 DUOXA1 DUOXA2 DUSP13B DUSP14 DUSP4 DUSP5 DUSP5P1 DUSP7 DUSP8P1 DUSP9 DUX4L26 DUX4L50 DUX4L51 DVL1 DYNC2H1
DYNLT4 DYRK3 E2F7 EBAG9P1 EBF4 EBLN2 ECHDC3 ECM1 EDA2R EDAR EDARADD EDN1 EDN2 EDNRA EEF1E1P1 EFEMP1 EFNA1 EFNA3 EFNA4 EFNB1 EFNB2 EFS EGFL6 EGFR EGR1
EHBP1L1 EHD2 EHF EHHADH EIF3EP1 EIF4BP6 ELF3 ELF4 ELFN2 ELL2 ELL3 ELMO3 ELOCP19 ELOVL4 ELOVL7 EML2 EMP1 ENDOD1 ENO1P4 ENPP7P4 ENTPD2 ENTPD3 ENTPD7 ENTREP1 EOGT
EPAS1 EPB41L4B EPCAM EPGN EPHA1 EPHA2 EPHB3 EPHB4 EPHX3 EPN3 EPPK1 EPS8L1 EPS8L2 EREG ERF ERFE ERICH2 ERICH6B ERMP1 ERRFI1 ERVFRD-3 ESPN ESPNP ESRP1 ESRP2
ESRRA ETNK2 ETS2 ETV4 EVA1A EVA1C EVC EVC2 EVPL EVPLL EVX2 EXOC6B EXT1 EXT2 EYA2 EYA4 F11R F12 F2RL1 FA2H FAAH2 FAM110C FAM131C FAM169A FAM174A
FAM187A FAM217A FAM24B FAM25BP FAM25G FAM27B FAM27E3 FAM3C2P FAM3D FAM81A FAM86B2 FAM86JP FAM86MP FANCE FANK1 FAS FASN FAT1 FAT2 FBLIM1 FBN2 FBXL9P FBXO16 FBXO2 FBXO28
FBXW10B FBXW4P1 FDXR FER1L6 FERMT1 FGD6 FGF11 FGF21 FGFBP1 FGFR2 FGFR3 FGFRL1 FHIP1A FHL2 FHOD3 FIBIN FJX1 FKBP10 FKBP1B FKBP9 FKBP9P1 FLG FLNB FLRT3 FMNL2
FNDC11 FOLR1 FOLR3 FOSB FOSL1 FOSL2 FOXA1 FOXA2 FOXC1 FOXD1 FOXD4 FOXD4L1 FOXD4L5 FOXE1 FOXI1 FOXI2 FOXL1 FOXL2 FOXN1 FOXO3B FOXQ1 FRAS1 FRMD6 FRRS1 FSBP
FSCN1 FSIP1 FST FSTL3 FTLP14 FTSJ1 FUT3 FXYD3 FZD1 FZD10 FZD6 FZD8 G0S2 GABRE GABRP GADD45A GAL GALE GALNT14 GALNT18 GALNT3 GALNT5 GAPDHP49 GAPDHS GAREM1
GARIN4 GARIN5A GAS2L2 GAS6 GAST GATA6 GBP6 GCLC GCNT1P3 GCOM1 GCSAM GCSHP5 GDF15 GEMIN8P4 GIPC1 GIPC2 GJA1 GJA3 GJB2 GJB3 GJB4 GJB5 GJB6 GJC2 GLI3
GLIS2 GLS2 GM2A GNA15 GNAL GNAT1 GNG12 GNL3LP1 GNRH1 GNRH2 GOLGA2P10 GOLGA2P7 GOLGA6L10 GOLT1A GPC1 GPD2 GPR153 GPR37 GPR39 GPR75 GPR87 GPRC5A GPRC5C GPRC5D GPRIN2
GPSM2 GPT2 GPX2 GPX3 GRAMD2A GRB14 GRB7 GRHL1 GRHL2 GRHL3 GRID2IP GRIP1 GRPEL2 GSDMC GSDME GSTT2B GTF2IP14 GTF2IP23 GTF2IP5 GUCA1B GUCY2D GULP1 H2BC9 H2BP1 H2BP2
H3P4 HAGHL HAS3 HAUS6P3 HBEGF HCAR2 HCAR3 HCG4 HCG4B HCG4P7 HCG9P5 HDAC11 HEPHL1 HES1 HES2 HES7 HHAT HID1 HK2 HK2P1 HKDC1 HLA-DOB HLA-G HLA-K HLA-U
HMGA1P2 HMGA1P8 HMGA2 HMGB3P10 HMGB3P14 HMGN1P3 HMSD HNF4G HNRNPA1P33 HNRNPA1P49 HOMER1 HOMER3 HOOK1 HOXA1 HOXA13 HOXD10 HOXD11 HOXD13 HR HRAS HRNR HS1BP3 HS3ST2 HS3ST6 HS6ST2
HSBP1L1 HSD11B1 HSD11B2 HSD17B3 HSD17B8 HSD3BP5 HSF2BP HSFX1 HSPE1P26 HSPG2 HTR7 HUS1B HYAL3 HYOU1 ICAM5 ID1 IER3 IFFO2 IFITM10 IFITM4P IFNA1 IFNA13 IFNE IFNK IFNLR1
IFNWP19 IFNWP2 IFT70A IFT70B IGFBP2 IGFBP3 IGFBP4 IGFBP6 IGFL1P1 IGKV1OR-2 IGLV5-52 IGSF3 IGSF5 IGSF9 IKZF2 IL11 IL13RA2 IL17D IL17RE IL18 IL18R1 IL1A IL1RAP IL1RN IL20
IL20RA IL20RB IL22RA1 IL31RA IL33 IL33R IL36A IL36G IL36R IL36RN IL4R ILDR1 IMPG1 INAVA INHBA INKA1 INO80B-WBP1 INPP1 INPP4B IPMK IPPK IQANK1 IQCH IRF6 IRS1
IRX1 IRX2 IRX3 IRX4 IRX5 ISCA1P4 ISL1 ISY1-RAB43 ITGA2 ITGA3 ITGA6 ITGAV ITGB1 ITGB4 ITGB5 ITGB6 ITPKC ITPR3 ITPRIP IVL IZUMO4 JADE3 JAG1 JAG2 JMJD7
JPH1 JUP KANK4 KBTBD11-OT1 KCNE2 KCNG1 KCNJ5 KCNK1 KCNMA1 KCNQ1 KCNQ5 KCNS3 KCNU1 KCTD1 KCTD11 KCTD14 KCTD15 KDF1 KDM1B KDM4D KDM4E KDM7A KHNYN KHSRPP1 KIAA0040
KIAA1217 KIAA1671 KIF13A KIF16B KIF24 KIF26B KIRREL1 KITLG KLC2 KLC3 KLF16 KLF4 KLF5 KLF7 KLF9 KLHDC9 KLHL11 KLHL13 KLHL17 KLHL29 KLHL31 KLK10 KLK11 KLK12 KLK13
KLK14 KLK4 KLK5 KLK6 KLK7 KLK8 KLRG2 KPNA7 KPRP KRABD1 KREMEN2 KRR1P1 KRT10-AS1 KRT13 KRT14 KRT15 KRT16 KRT16P1 KRT16P2 KRT16P3 KRT16P6 KRT17 KRT17P1 KRT17P2 KRT17P3
KRT17P6 KRT18 KRT18P22 KRT18P34 KRT18P8 KRT19 KRT19P1 KRT23 KRT24 KRT3 KRT31 KRT32 KRT33B KRT34 KRT39 KRT4 KRT40 KRT5 KRT6A KRT6B KRT7 KRT74 KRT75 KRT78 KRT8
KRT80 KRT81 KRT86 KRT87P KRT8P3 KRT8P33 KRT8P46 KRT9 KRTAP2-3 KRTCAP3 KRTDAP LACC1 LAD1 LAGE3P1 LAMA3 LAMA5 LAMB1 LAMB2 LAMB3 LAMC1 LAMC2 LAMP3 LARGE2 LARP6 LCA5
LCN2 LDLR LEMD1 LENEP LGALS3 LGALS7 LGALS7B LGALS9B LGALS9C LGR4 LGR6 LHB LHX5 LHX6 LIF LIMA1 LIMK2 LINC01556 LIPK LIPM LMNA LMO7 LMTK3 LNX2 LOXL4
LPA LPAR1 LPAR3 LPAR5 LRATD1 LRATD2 LRFN4 LRIG3 LRP11 LRP4 LRP5 LRRC1 LRRC23 LRRC37A15P LRRC42 LRRC46 LRRC59 LRRC61 LRRC66 LRRC71 LRRC73 LRRC75B LRRC8A LRRC8C LRRC8E
LRRIQ3 LSM12P1 LSR LTB4R2 LURAP1 LURAP1L LVRN LY6D LY6G6C LY6K LYARP1 LYG1 LYPD3 LYPD6 LYPD6B MAB21L4 MACROH2A2 MAJIN MAL2 MALL MAOA MAP3K6 MAP3K9 MAP7 MAPK13
MAPK15 MAPK6 MAPK6P3 MAPKBP1 MARCHF10 MARK1 MARK2P9 MARK3P1 MARS2 MARVELD1 MAST4 MATCAP2 MATN3 MBD2 MBOAT1 MBOAT2 MCC MCFD2P1 MCIDAS MCTS2 MDFI ME1 MECOM MED28P3 MEIS3P1
MEIS3P2 MELTF MET METRN METTL15P1 METTL27 MFSD2A MFSD6 MICAL2 MICALL1 MICALL2 MICF MID1 MID2 MINAR1 MINK1 MIPEP MISP MKNK2 MKRN2OS MKX MLF2 MMP1 MMP10 MMP13
MMP14 MMP15 MMP28 MNMIP1 MOCOS MOGS MPP3 MPP7 MPZL2 MPZL3 MRGPRX3 MROH3P MROH6 MSANTD3 MSH4 MSL3B MSLN MSLNL MSMB MST1 MST1L MST1R MSTO2P MT1E MT1JP
MT1L MT1P1 MT1X MT2A MTARC2 MTATP6P19 MTCL1 MTCO1P1 MTCYBP28 MTFR1 MTHFD1L MTHFD1P1 MTND4P9 MTNR1A MTSS2 MTUS1 MUC1 MUC15 MUC16 MUC20P1 MUC21 MUC4 MUC5AC MUC5B MXRA5
MYBPHL MYC MYCL MYEOV MYH14 MYH15 MYH16 MYO1B MYO1C MYO1D MYO1E MYO5B MYO5BP2 MYO5C MYOF MYZAP N4BP3 NAB2 NACC1 NAGS NALF2 NANOGP7 NAP1L4P1 NAV2 NBL1
NCCRP1 NCEH1 NCF2 NCKAP1 NCR3LG1 NCS1 NDFIP2 NDRG1 NDST1 NDUFA3P4 NDUFB4P6 NEBL NECTIN1 NECTIN4 NEK11 NET1 NEURL1B NFATC4 NGF NGFR NHERF2 NHS NHSL3 NIBAN1 NIBAN2
NIPAL1 NIPAL4 NKPD1 NKX1-2 NKX2-1 NKX2-8 NLGN4Y NLRP10 NLRP14 NLRP3P1 NLRX1 NME5 NMU NOL3 NOMO1 NONOP2 NOP9 NOTCH1 NOTCH3 NOXRED1 NPAS1 NPAS2 NPBWR1 NPM2 NPM3
NPNT NPR2 NPSR1 NR2E3 NR2F6 NRADDP NRARP NRG1 NSUN7 NT5C1B NT5E NTF4 NTN1 NUDT12 NUDT4B NUDT4P2 NUP62CL NUPR1 NUS1P2 NUTM2A NUTM2E NUTM2G NWD2 NXN NXPH4
NYNRIN OCLM OCRL ODC1 OLFM5P OLFML2A OPLAH OR10A3 OR10D1P OR13E1P OR1F1 OR2A13P OR2A3P OR2A7 OR2AO1P OR2C3 OR52B4 OR5BA1P OR7E14P OR7E22P OR7E38P OR7E62P OR7E91P OR8R1P OR8T1P
OR9A3P OSBPL10 OSBPL3 OSBPL5 OSCP1 OSGIN1 OSMR OSTCP1 OTOL1 OTOP3 OTUB2 OTX1 OVCH2 OVGP1 OVOL1 OVOL2 OVOL3 OXCT2 P2RY1 P2RY2 P3H3 P4HA2 PACSIN3 PADI1 PADI3
PAICSP1 PAK6 PALLD PALM2AKAP2 PALMD PANX1 PANX2 PAPPA2 PARD3 PARD6G PARS2 PAWR PAX1 PAX9 PC PCDH1 PCDH20 PCDH7 PCDHAC1 PCDHAC2 PCDHGA11 PCDHGB5 PCK2 PCNPP3 PCP4L1
PCSK9 PDGFB PDGFC PDIA3P2 PDLIM1 PDLIM4 PDP1 PDZK1IP1 PEAR1 PEDS1-UBE2V1 PER1 PERM1 PERP PEX12 PEX7 PFDN6 PFN1P3 PFN1P6 PFN1P8 PFN4 PGAP4 PGF PGLYRP3 PGLYRP4 PHACTR2P1
PHB1P12 PHEX PHF13 PHKA1 PHLDA1 PHLDA2 PHLDA3 PHLDB2 PHYHIP PI3 PI4K2A PI4K2B PIGZ PIK3C2G PIP PIP4K2C PITPNM3 PITX1 PKD1P1 PKD1P5 PKP1 PKP2 PKP3 PKP4 PLA2G3
PLA2G4F PLAAT1 PLAAT2 PLAC1 PLAC8L1 PLAU PLCB3 PLCD1 PLCD3 PLCH2 PLD2 PLEC PLEK2 PLEKHA8 PLEKHF1 PLEKHG3 PLEKHG5 PLEKHG6 PLEKHN1 PLK2 PLP2 PLS1 PLS3 PLSCR2 PLXNA1
PLXNA2 PLXNB1 PLXNB2 PLXNB3 PMEPA1 PMS2P9 PNLDC1 PNLIPRP3 POC1B-GALNT4 POF1B PORCN POU2AF3 PP2D1 PPAN-P2RY11 PPARG PPIC PPL PPM1J PPP1R13L PPP1R14B PPP1R14C PPP1R1C PPP1R26 PPP1R3D PPP4R1
PPP4R4 PPTC7 PRAC1 PRAC2 PRELID1P4 PRELID3BP5 PRICKLE3 PRKAA2 PRNP PROB1 PROCR PROM2 PROSER2 PRPF40B PRPS1P2 PRR15 PRR15L PRR5-ARHGAP8 PRRG1 PRRG2 PRSS12 PRSS16 PRSS21 PRSS22 PRSS3
PRSS37 PRSS8 PRX PSAT1 PSCA PSG3 PSG4 PSG7 PSMD4P1 PSORS1C1 PSORS1C2 PSPHP1 PTCHD3P1 PTCHD4 PTGER1 PTGFRN PTGS2 PTHLH PTK6 PTK7 PTPN13 PTPN14 PTPN20 PTPN21 PTPN3
PTPRF PTPRH PTPRK PTPRU PVR PWP2 PWWP2B PXDC1 PXN PYCR1 PYGB PYY QRFP QSOX1 RAB11FIP5 RAB23 RAB25 RAB27B RAB32 RAB38 RAB40A RAB41 RAB43P1 RAB7B RAD51AP2
RAET1E RAET1G RAET1L RAG1 RAI1 RAI14 RALGAPA1P1 RAPGEF3 RAPGEFL1 RAPH1 RARB RARG RASIP1 RASSF10 RASSF6 RASSF7 RASSF9 RBAK-RBAKDN RBBP8 RBBP8NL RBM11 RBM17P1 RBM17P2 RBM43P1 RBM46
RCOR1 RDH12 REEP4 RELL1 REP15 RETSAT RGPD3 RGS17P1 RGS20 RHBDD1 RHBDF1 RHBDL1 RHBDL2 RHCG RHOD RHOQP1 RHOT1P1 RHOT1P2 RHOV RHPN2 RIBC1 RIMKLBP1 RIN1 RIPK4 RNASE7
RND3 RNF128 RNF144B RNF169 RNF180 RNF183 RNF19B RNF217 RNF223 RNF225 RNF32 RNF39 RNF43 RNF6 RORC ROS1 RPL21P54 RPL23AP49 RPL23AP64 RPL31P20 RPL34P6 RPL39P36 RPL4P6 RPL7AP10 RPL7AP28
RPP25 RPS12P26 RPS15AP36 RPS20P33 RPS6KA1 RPS6KA4 RPSAP41 RPSAP44 RPSAP52 RPSAP72 RPTN RRAD RRAS RRAS2 RSL24D1P6 RTKN RTN4R RTN4RL1 RTTN RUMY3 RXFP4 RYR1 S100A10 S100A11 S100A11P1
S100A13 S100A16 S100A2 S100A3 S100A6 S100A7 S100A9 S100P S1PR5 SAA1 SAA2 SAA2-SAA4 SACK1A SACK1B SACK1C SACK1E SACK1F SACK1G SACK1H SAXO4 SBNO2 SBSN SCAND3 SCARA3 SCEL
SCGB1A1 SCGB3A1 SCN4B SCNN1A SCNN1B SCNN1G SCRIB SDC1 SDC4 SDCBP2 SDK2 SDR16C5 SDR42E1 SDR9C7 SEC14L2 SEL1L3 SEMA3A SEMA3B SEMA3C SEMA3F SEMA4B SEPTIN10 SEPTIN14P2 SEPTIN14P8 SERINC2
SERPINA3 SERPINB11 SERPINB12 SERPINB13 SERPINB2 SERPINB3 SERPINB4 SERPINB5 SERPINB7 SERPINB8 SERPINE1 SERPINF2 SERTAD4 SESN2 SFN SFTA3 SGMS2 SGPP1 SH2D4A SH2D4B SH2D5 SH3BP1 SH3BP4 SH3D19 SH3GL1P2
SH3GL1P3 SH3PXD2A SH3PXD2B SH3RF1 SH3RF2 SH3TC1 SHANK2 SHB SHC1 SHROOM2 SHROOM3 SIK1 SIX1 SIX2 SIX4 SIX5 SLAMF9 SLC10A5 SLC10A6 SLC10A7 SLC12A4 SLC13A3 SLC16A13 SLC16A14 SLC16A3
SLC16A5 SLC16A8 SLC16A9 SLC19A2 SLC1A5 SLC20A2 SLC22A13 SLC22A14 SLC22A15 SLC22A23 SLC22A3 SLC25A10 SLC25A15 SLC25A15P5 SLC25A1P5 SLC25A36P1 SLC25A43 SLC25A47P1 SLC25A52 SLC26A6 SLC26A7 SLC27A2 SLC29A2 SLC2A1 SLC2A10
SLC2A12 SLC2A4RG SLC2A9 SLC30A1 SLC31A2 SLC35D2 SLC35E1P1 SLC35F2 SLC38A2 SLC38A5 SLC39A2 SLC44A3 SLC44A4 SLC4A11 SLC4A3 SLC4A7 SLC4A9 SLC67A1-AS SLC6A10P SLC6A14 SLC6A15 SLC6A2 SLC6A8 SLC6A9 SLC7A1
SLC7A11 SLC7A4 SLC7A5 SLC9A1 SLC9A2 SLC9C1 SLCO1B3 SLFN5 SLFNL1 SLITRK6 SLK SLPI SMAD3 SMCO2 SMG1P6 SMIM10L2A SMIM2 SMOC2 SMPD2 SMPDL3B SMTN SMURF1 SMURF2P1 SMYD2 SNAI2
SNAPC2 SNCG SNRPCP16 SNRPGP15 SNRPGP4 SNX18P13 SNX18P1Y SNX18P3 SNX18P7 SNX24 SNX33 SNX7 SOCS5P4 SOCS6 SOWAHB SOWAHC SOX15 SOX21 SOX7 SP6 SP8 SPACA4 SPAG1 SPAG17 SPATA18
SPATA19 SPATA31F1 SPATA31F3 SPATA32 SPDEF SPESP1 SPHK1 SPINK5 SPINK7 SPINT1 SPINT2 SPIRE1 SPMAP2 SPR SPRED2 SPRR1B SPRR2A SPRR2D SPRR3 SPSB1 SPTBN2 SPTSSB SPX SQOR SRC
SREBF1 SRGAP2D SRMS SRPX2 SRRM5 SRXN1 SSC4D SSH3 SSX7 ST14 ST3GAL1P1 ST6GALNAC1 ST6GALNAC2 STAB2 STAP2 STC2 STEAP1 STEAP3 STK16 STK17A STK24 STK32A STK39 STON2 STRA8
STRCP1 STRN STX19 STX1A STYK1 SUGCT SULT1E1 SULT2B1 SYBU SYCE3 SYNPO SYT7 SYT8 SYTL5 TACSTD2 TAF5L TANC1 TANC2 TAS2R14 TAS2R20 TAS2R3 TAS2R5 TAS2R6P TATDN2P2 TBC1D16
TBC1D2 TBC1D22B TBC1D29P TBC1D3P5 TBC1D9 TBL1Y TBX1 TC2N TCAF1P1 TCEA1P4 TCEA3 TCF20 TCIM TCN1 TCP10L TDRP TEAD1 TEAD3 TEAD4 TEKT4 TENM2 TENT5B TEX13B TFAP2A TFAP2C
TFCP2L1 TFPI2 TGFA TGFB2 TGFBI TGFBR3L TGM1 TGM3 TGM4 TGM5 TH THAP10 THAP12P3 THBD THBS1 THEM5 THEMIS3P THRB THSD1 THSD4 TICAM1 TIGD2 TIMP4 TINAGL1 TIPARP
TJP1 TJP2 TJP3 TLCD1 TLCD3A TLL1 TLX1 TM4SF1 TMBIM1 TMC4 TMC7 TMCC3 TMED7-TICAM2 TMEM102 TMEM117 TMEM125 TMEM132A TMEM139 TMEM154 TMEM184A TMEM185B TMEM190 TMEM191A TMEM238 TMEM253
TMEM265 TMEM40 TMEM45B TMEM51 TMEM52 TMEM54 TMEM61 TMEM63B TMEM79 TMEM81 TMEM87B TMEM89 TMEM92 TMEM95 TMEM97P1 TMIE TMPPE TMPRSS11A TMPRSS11D TMPRSS11E TMPRSS11F TMPRSS4 TMPRSS7 TMSB4XP6 TMTC2
TMX2P1 TNC TNFRSF10A TNFRSF10B TNFRSF10D TNFRSF12A TNFRSF21 TNFRSF6B TNFSF9 TNK1 TNNT1 TNPO1P3 TNS4 TOM1L1 TP53AIP1 TP53I3 TP63 TP73 TPBG TPD52L1 TPRG1 TPSP2 TRABD2B TRAF4 TRBV29OR9-2
TRIB1 TRIB3 TRIM16 TRIM17 TRIM25 TRIM29 TRIM31 TRIM32 TRIM47 TRIM6-TRIM34 TRIM7 TRIP10 TRIP6 TRL-AAG2-3 TRMT10A TRPC6 TRPV4 TRPV6 TRUB1 TSHZ3 TSKU TSLP TSPAN1 TSPAN13 TSPAN15
TSPAN17 TSSK1B TSSK5P TST TTC12 TTC9 TTLL11 TUBA4A TUBA4B TUBAL3 TUBB6 TUBB8P1 TUBB8P2 TUBBP5 TUBBP6 TUFT1 TULP2 TUSC1 TUSC3 TVP23C-CDRT4 TWF1 TWIST2 TXLNGY TXNDC5 TXNRD3
TYRP1 UAP1 UBE2CP2 UBE2FP1 UBE2FP3 UBTD1 UCN2 UFSP1 UGT1A10 UGT1A4 UGT1A6 UGT1A7 UGT1A8 ULBP1 ULBP2 ULBP3 UNC13B UNC5B UNGP3 UPK1B UPK2 UPK3B UPP1 UQCRHP1 URAHP
USH1G USP31 USP43 USP9Y UST VANGL1 VAV2 VDR VEGFA VEGFC VGLL1 VHLL VILL VIPR1 VN1R80P VN1R81P VPS37D VSIG2 VSTM2L VSTM5 VTCN1 VWA1 VWA2 VWDE WASL
WBP1LP2 WDR38 WDR88 WEE2 WFDC2 WFDC5 WFDC6 WLS WNT10A WNT3A WNT4 WNT7A WNT7B WNT9A WWC1 WWC2 XBP1P1 XDH XG XKRX XPOT YAP1 YES1 YOD1 YRDC
YY2 ZBED2 ZBTB22 ZBTB41 ZBTB45P1 ZBTB45P2 ZBTB5 ZBTB7B ZBTB7C ZBTB9 ZC3H12A ZC3H12C ZDHHC1 ZDHHC11 ZDHHC23 ZFP28 ZFP69B ZFY ZFYVE9 ZG16B ZKSCAN8P1 ZMYND19 ZNF112 ZNF137P ZNF165
ZNF185 ZNF204P ZNF205 ZNF214 ZNF219 ZNF229 ZNF285BP ZNF29P ZNF300P1 ZNF311 ZNF324B ZNF354C ZNF436 ZNF449 ZNF454 ZNF473 ZNF488 ZNF57 ZNF572 ZNF598 ZNF699 ZNF705EP ZNF727 ZNF732 ZNF736P9Y
ZNF750 ZNF768 ZNF77 ZNF777 ZNF805 ZNF812P ZNF816-ZNF321P ZNF860 ZNRF2P2 ZPLD1 ZSCAN12P1 ZSCAN20 ZSCAN23 ZXDA ZXDB
